Organism: Schizosaccharomyces pombe
Source: Gene Ontology annotations
Aspect: biological process
Evidence codes: IC inferred by curator

Genes annotated directly (3):
- pdc101: involved in, IC
- pdc102: involved in, IC
- pdc201: involved in, IC

Further genes annotated to more specific terms (4):
- adh1 (alcohol dehydrogenase Adh1)
- adh4 (alcohol dehydrogenase Adh4)
- atd1 (aldehyde dehydrogenase)
- pdc202

GO term: pyruvate fermentation
The fermentation process resulting in the oxygen-independent conversion of pyruvate to reduced end products (e.g., lactate, ethanol, and acetate), accompanied by the concomitant oxidation of NADH to NAD.
Identifier: GO:0019660
Parent terms: is a fermentation; is a pyruvate catabolic process
Child terms with annotated genes: pyruvate fermentation to acetate (1); pyruvate fermentation to ethanol (3)
